Organism: Homo sapiens
Source: DSigDB
Evidence: ChEMBL activity

Targets (1):
- CYP2D6 (cytochrome P450 family 2 subfamily D member 6 (gene/pseudogene)): Potency 631.0 nM; AC50 1584.89 nM; AC50 630.96 nM; Potency 1584.9 nM

Compound: 5-Fhdpat
